Organism: Homo sapiens
Source: Harmonizome dataset Pathway Commons Protein-Protein Interactions
Set type: interacting protein
Association: protein-protein associations from low-throughput or high-throughput protein-protein interaction data
Measurement: association by data aggregation

Genes (216):
ABL1, ABL2, ATM, ATP5F1D, ATR, AURKA, AURKB, BLK, BRAF, CALM1, CAMK2A, CAMK2B, CAMK2D, CAMKK1, CAMKK2, CARHSP1, CBR3, CD40, CDC37, CDK1, CDK12, CDK2, CDK3, CDK5, CDK7,
CDK9, CDKN1B, COMMD1, CREB1, CS, CSK, CSNK1A1, CSNK1A1L, CSNK1D, CSNK1E, CSNK1G1, CSNK1G2, CSNK1G3, CUL1, DDX6, EFNA1, EIF3F, EIF3I, ELAVL1, EPHA2, EPHA5, EPHA7, EPHB1, EPHB2, EPHB3,
EPHB4, ESR1, EZR, FANCA, FBXW7, FER, FES, FGR, FOXO3, FSCN1, FYN, GAB1, GAB2, GADD45G, GANAB, GAPDH, GDI2, GNAL, GNB1, GNG2, GRAP2, GRB14, GRB2, GSK3A, GSK3B,
HCK, HNF4A, HNRNPL, HNRNPM, HRAS, HSP90AA1, HSP90AB1, HSPA4, HTT, HYOU1, IARS1, IGF1R, IKBKB, IKBKG, IL2, IL2RA, IL2RB, IL2RG, INS, INSR, IPO4, JAK1, JAK3, KCNJ1, KPNA2,
KRAS, LAT, LCK, LCP2, LETM1, LTF, LYN, MAGEA1, MAP3K11, MAP3K2, MAP4K2, MAPK1, MAPK14, MAPK15, MAPK3, MAPK7, MAPKAP1, MAPT, MELK, MLLT3, MLST8, MOB1A, MTOR, MYH1, NASP,
NCSTN, NDRG1, NDRG2, NEDD4, NEDD4L, NEK6, NEK9, NFKBIA, NHERF1, NHERF2, NLK, NRAS, OLA1, PA2G4, PABPC1, PAICS, PAK4, PDGFB, PDGFRB, PDK1, PDK2, PDPK1, PELP1, PFAS, PHKG2,
PIGR, PIK3C2A, PIK3CA, PIK3CB, PIK3CG, PIK3R1, PIK3R6, PIKFYVE, PIP, PLK1, PPIAL4D, PPP2CA, PRKAA1, PRKACA, PRKCG, PRKDC, PRR5, PSMA6, PSMD6, PTEN, PTK2, PTK2B, PTPN11, RABAC1, RAF1,
RICTOR, ROCK2, RPL3, RPS3A, RPS6KA1, RPS6KA3, RPS6KA4, RPS6KA6, SCNN1A, SCNN1B, SCNN1D, SCNN1G, SF3B2, SHC1, SLC1A3, SLC2A4, SLK, SOS1, SRC, STK16, STUB1, SYVN1, TBK1, TEC, TMEM184C,
TNK1, TRIM28, TSC22D3, TSLIG3B, TUFM, TYK2, UBC, ULK3, VARS1, VAV1, VCP, WEE1, WNK1, WNK2, WNK4, YES1

Gene set: SGK1
serum/glucocorticoid regulated kinase 1. This gene encodes a serine/threonine protein kinase that plays an important role in cellular stress response. This kinase activates certain potassium, sodium, and chloride channels, suggesting an involvement in the regulation of processes such as cell survival, neuronal excitability, and renal sodium excretion. High levels of expression of this gene may contribute to conditions such as hypertension and diabetic nephropathy. Several alternatively spliced transcript variants encoding different isoforms have been noted for this gene. [provided by RefSeq, Jan 2009] (NCBI Entrez Gene Database, 6446)
Link: http://www.ncbi.nlm.nih.gov/gene/6446
